Category: Development: sex determination
Species: Caenorhabditis elegans
Database: WormCat

Genes (5):
- fem-1 (Sex-determining protein fem-1)
- her-1 (Protein her-1)
- sup-26 (RRM domain-containing protein)
- tra-1 (Sex-determining transformer protein 1)
- tra-2 (Sex-determining transformer protein 2)
